Organism: Homo sapiens
Source: Human Phenotype Ontology gene annotations

Genes with this phenotype in their diseases (38):
- ADA2 (adenosine deaminase 2): Diamond-Blackfan anemia (ORPHA:124, occasional)
- CHSY1 (chondroitin sulfate synthase 1): Temtamy preaxial brachydactyly syndrome (ORPHA:363417, frequent)
- DACT1 (dishevelled binding antagonist of beta catenin 1): Townes-Brocks syndrome (ORPHA:857, occasional)
- DVL1 (dishevelled segment polarity protein 1): autosomal dominant Robinow syndrome 2 (OMIM:616331, 2/3)
- FANCD2 (FA complementation group D2): Fanconi anemia complementation group D2 (OMIM:227646, 1/29)
- FGF10 (fibroblast growth factor 10): lacrimoauriculodentodigital syndrome 3 (OMIM:620193, 4/4)
- FGFR2 (fibroblast growth factor receptor 2): LADD syndrome 1 (OMIM:149730, 11/14)
- GATA1 (GATA binding protein 1): Diamond-Blackfan anemia (ORPHA:124, occasional)
- GLI1 (GLI family zinc finger 1): polydactyly of a biphalangeal thumb (OMIM:174400)
- HEATR3 (HEAT repeat containing 3): Diamond-Blackfan anemia (ORPHA:124, occasional)
- INTU (inturned planar cell polarity protein): orofaciodigital syndrome 17 (OMIM:617926, 1/1)
- NUP107 (nucleoporin 107): nephrotic syndrome, type 11 (OMIM:616730); Galloway-Mowat syndrome 7 (OMIM:618348, 1/5)
- RPL11 (ribosomal protein L11): Diamond-Blackfan anemia (ORPHA:124, occasional)
- RPL15 (ribosomal protein L15): Diamond-Blackfan anemia (ORPHA:124, occasional)
- RPL18 (ribosomal protein L18): Diamond-Blackfan anemia (ORPHA:124, occasional)
- RPL26 (ribosomal protein L26): Diamond-Blackfan anemia (ORPHA:124, occasional)
- RPL27 (ribosomal protein L27): Diamond-Blackfan anemia (ORPHA:124, occasional)
- RPL31 (ribosomal protein L31): Diamond-Blackfan anemia (ORPHA:124, occasional)
- RPL35 (ribosomal protein L35): Diamond-Blackfan anemia (ORPHA:124, occasional)
- RPL35A (ribosomal protein L35a): Diamond-Blackfan anemia (ORPHA:124, occasional)
- RPL5 (ribosomal protein L5): Diamond-Blackfan anemia (ORPHA:124, occasional)
- RPL8 (ribosomal protein L8): Diamond-Blackfan anemia (ORPHA:124, occasional)
- RPL9 (ribosomal protein L9): Diamond-Blackfan anemia (ORPHA:124, occasional)
- RPS10 (ribosomal protein S10): Diamond-Blackfan anemia (ORPHA:124, occasional)
- RPS15A (ribosomal protein S15a): Diamond-Blackfan anemia (ORPHA:124, occasional)
- RPS17 (ribosomal protein S17): Diamond-Blackfan anemia (ORPHA:124, occasional)
- RPS19 (ribosomal protein S19): Diamond-Blackfan anemia (ORPHA:124, occasional); Diamond-Blackfan anemia 1 (OMIM:105650)
- RPS20 (ribosomal protein S20): Diamond-Blackfan anemia (ORPHA:124, occasional)
- RPS24 (ribosomal protein S24): Diamond-Blackfan anemia (ORPHA:124, occasional)
- RPS26 (ribosomal protein S26): Diamond-Blackfan anemia (ORPHA:124, occasional)
- RPS27 (ribosomal protein S27): Diamond-Blackfan anemia (ORPHA:124, occasional)
- RPS28 (ribosomal protein S28): Diamond-Blackfan anemia (ORPHA:124, occasional)
- RPS29 (ribosomal protein S29): Diamond-Blackfan anemia (ORPHA:124, occasional)
- RPS7 (ribosomal protein S7): Diamond-Blackfan anemia (ORPHA:124, occasional)
- SALL1 (spalt like transcription factor 1): Townes-Brocks syndrome 1 (OMIM:107480); Townes-Brocks syndrome (ORPHA:857, occasional)
- SF3B2 (splicing factor 3b subunit 2): craniofacial microsomia 1 (OMIM:164210, 1/8)
- TBX5 (T-box transcription factor 5): Holt-Oram syndrome (OMIM:142900)
- TSR2 (TSR2 ribosome maturation factor): Diamond-Blackfan anemia (ORPHA:124, occasional)

Further genes annotated to more specific terms (5):
- CANT1 (calcium activated nucleotidase 1)
- FLVCR1 (FLVCR choline and heme transporter 1)
- KIF7 (kinesin family member 7)
- PAH (phenylalanine hydroxylase)
- PPP2R3C (protein phosphatase 2 regulatory subunit B''gamma)

Phenotype: Partial duplication of thumb phalanx
A partial duplication, depending on severity leading to a broad or bifid appearance, affecting one or more of the phalanges of the thumb. As opposed to a complete duplication there is still a variable degree of fusion between the duplicated bones.
Identifier: HP:0009944
Synonyms: Bifid thumb; Notching of thumb phalanges; Partial duplication of the phalanges of the thumb; Partial duplication of the thumb bones
Parent terms: is a Duplication of thumb phalanx; is a Partial duplication of the phalanx of hand
Child terms with annotated genes: Bifid distal phalanx of the thumb (6)
